# preweaning lethality, incomplete penetrance (part 1 of 2)

Organism: Mus musculus
Source: Mouse Genome Informatics, Mammalian Phenotype annotations of single-gene genotypes
Further genes annotated only to more specific terms: 1419

the appearance of lower than Mendelian ratios of organisms of a given genotype due to death of some, but not all of the organisms between fertilization and weaning age (Mus: approximately 3-4 weeks of age)

Genes whose perturbation gives this phenotype (1025):
- Patl1: Patl1<tm1b(EUCOMM)Wtsi>/Patl1<tm1b(EUCOMM)Wtsi>
- Septin5: Septin5<tm1b(EUCOMM)Hmgu>/Septin5<tm1b(EUCOMM)Hmgu>
- Sephs2: Sephs2<em1(IMPC)Mbp>/Sephs2<em1(IMPC)Mbp>
- Cep290: Cep290<em1(IMPC)Mbp>/Cep290<em1(IMPC)Mbp>
- Slc38a1: Slc38a1<tm1(KOMP)Vlcg>/Slc38a1<+>
- Scaper: Scaper<tm1b(EUCOMM)Hmgu>/Scaper<tm1b(EUCOMM)Hmgu>
- Arhgap21: Arhgap21<em1(IMPC)J>/Arhgap21<em1(IMPC)J>
- Htr1b: Htr1b<tm1.1(KOMP)Vlcg>/Htr1b<tm1.1(KOMP)Vlcg>
- Rnf126: Rnf126<em1(IMPC)J>/Rnf126<em1(IMPC)J>
- Nobox (NOBOX oogenesis homeobox): Nobox<tm1.1(KOMP)Vlcg>/Nobox<tm1.1(KOMP)Vlcg>
- Hba: Hba<tm1Ney>/Hba<tm1Ney> PMID:12920035
- Prkacb (protein kinase, cAMP dependent, catalytic, beta): Prkacb<em1(IMPC)H>/Prkacb<em1(IMPC)H>
- Nme7: Nme7<tm2b(EUCOMM)Hmgu>/Nme7<tm2b(EUCOMM)Hmgu>
- Heg1: Heg1<tm1.1(KOMP)Vlcg>/Heg1<tm1.1(KOMP)Vlcg>
- Dll1: Dll1<m1Mhda>/Dll1<m1Mhda> PMID:19562077
- Atosb (atos homolog B): Atosb<em1(IMPC)J>/Atosb<em1(IMPC)J>
- Adcyap1r1: Adcyap1r1<tm1e.1(KOMP)Wtsi>/Adcyap1r1<tm1e.1(KOMP)Wtsi>
- Ino80: Ino80<tm1b(EUCOMM)Hmgu>/Ino80<tm1b(EUCOMM)Hmgu>
- Ythdf2: Ythdf2<tm1.2Doca>/Ythdf2<tm1.2Doca> PMID:28867294; Ythdf2<em2Jhha>/Ythdf2<em2Jhha> PMID:32943573
- Akr7a5 (aldo-keto reductase family 7, member A5): Akr7a5<tm1b(EUCOMM)Hmgu>/Akr7a5<tm1b(EUCOMM)Hmgu>
- Efemp1 (epidermal growth factor-containing fibulin-like extracellular matrix protein 1): Efemp1<tm1.1(KOMP)Vlcg>/Efemp1<tm1.1(KOMP)Vlcg>
- Rhobtb3: Rhobtb3<tm1a(KOMP)Wtsi>/Rhobtb3<tm1a(KOMP)Wtsi> PMID:24923387
- Septin3: Septin3<tm1b(KOMP)Wtsi>/Septin3<tm1b(KOMP)Wtsi>
- Tpo: Tpo<em1(IMPC)H>/Tpo<em1(IMPC)H>
- Marchf5: Marchf5<tm1a(EUCOMM)Wtsi>/Marchf5<tm1a(EUCOMM)Wtsi>
- Prdm14: Prdm14<em1(IMPC)Bay>/Prdm14<em1(IMPC)Bay>
- Bbs12: Bbs12<em1(IMPC)Ccpcz>/Bbs12<em1(IMPC)Ccpcz>
- Sclt1: Sclt1<em1(IMPC)Tcp>/Sclt1<em1(IMPC)Tcp>
- Ago1: Ago1<tm1a(KOMP)Wtsi>/Ago1<tm1a(KOMP)Wtsi>
- Zfp580: Zfp580<tm1b(EUCOMM)Hmgu>/Zfp580<tm1b(EUCOMM)Hmgu>
- Tmem184b: Tmem184b<tm1.1(KOMP)Vlcg>/Tmem184b<tm1.1(KOMP)Vlcg>
- Cacna2d2: Cacna2d2<em1(IMPC)Mbp>/Cacna2d2<em1(IMPC)Mbp>
- Tspan15: Tspan15<em1(IMPC)Hmgu>/Tspan15<em1(IMPC)Hmgu>
- Smad7: Smad7<tm1.1Shou>/Smad7<tm1.1Shou> PMID:18952608
- Srrm4: Srrm4<tm1e(EUCOMM)Wtsi>/Srrm4<tm1e(EUCOMM)Wtsi>
- Prdm15: Prdm15<tm1b(EUCOMM)Wtsi>/Prdm15<tm1b(EUCOMM)Wtsi>
- F7: F7<tm1b(EUCOMM)Hmgu>/F7<tm1b(EUCOMM)Hmgu>
- Relb: Relb<Tg(H2-K1/GH1)106Bri>/Relb<Tg(H2-K1/GH1)106Bri> PMID:1443055; Relb<shep>/Relb<shep>
- Nexn: Nexn<em1Chen>/Nexn<em1Chen> PMID:32814711
- Ctdspl2: Ctdspl2<tm2b(KOMP)Wtsi>/Ctdspl2<tm2b(KOMP)Wtsi>
- Pgm1: Pgm1<em1Laik>/Pgm1<+> PMID:31077402
- Ttyh1: Ttyh1<em1(IMPC)Bay>/Ttyh1<em1(IMPC)Bay>
- Chrnb1: Chrnb1<em1(IMPC)Bay>/Chrnb1<em1(IMPC)Bay>
- Ankrd50: Ankrd50<em1(IMPC)Bay>/Ankrd50<em1(IMPC)Bay>
- Galnt2: Galnt2<em1(IMPC)Bay>/Galnt2<em1(IMPC)Bay>
- Ppp6r2: Ppp6r2<tm1.1(KOMP)Vlcg>/Ppp6r2<tm1.1(KOMP)Vlcg>
- Hmga1: Hmga1<tm2b(EUCOMM)Hmgu>/Hmga1<tm2b(EUCOMM)Hmgu>
- Adad1: Adad1<em1(IMPC)J>/Adad1<em1(IMPC)J>
- Klb: Klb<em1(IMPC)J>/Klb<em1(IMPC)J>
- Ncoa3 (nuclear receptor coactivator 3): Ncoa3<tm1Jxu>/Ncoa3<tm1Jxu> PMID:10823921; Ncoa3<tm1b(EUCOMM)Wtsi>/Ncoa3<tm1b(EUCOMM)Wtsi>
- Zfp687: Zfp687<em1(IMPC)Bay>/Zfp687<em1(IMPC)Bay>
- Ncs1: Ncs1<tm1b(EUCOMM)Hmgu>/Ncs1<tm1b(EUCOMM)Hmgu>
- F5: F5<tm2Dgi>/F5<tm2Dgi> PMID:11110695; F5<tm2Dgi>/F5<tm2Dgi> PMID:28827327
- Kpna2: Kpna2<em1(IMPC)Mbp>/Kpna2<em1(IMPC)Mbp>
- Kcnj3: Kcnj3<tm1.1(KOMP)Vlcg>/Kcnj3<tm1.1(KOMP)Vlcg>
- Rsph9: Rsph9<tm1.1(KOMP)Vlcg>/Rsph9<tm1.1(KOMP)Vlcg>
- Hdgfl2: Hdgfl2<tm1b(KOMP)Wtsi>/Hdgfl2<tm1b(KOMP)Wtsi>
- Cyp4v3 (cytochrome P450, family 4, subfamily v, polypeptide 3): Cyp4v3<em1(IMPC)Mbp>/Cyp4v3<em1(IMPC)Mbp>
- Slc39a14 (solute carrier family 39 (zinc transporter), member 14): Slc39a14<tm1b(NCOM)Mfgc>/Slc39a14<tm1b(NCOM)Mfgc>
- Gzf1 (GDNF-inducible zinc finger protein 1): Gzf1<em1(IMPC)Tcp>/Gzf1<em1(IMPC)Tcp>
- Kat14 (lysine acetyltransferase 14): Kat14<tm1a(KOMP)Wtsi>/Kat14<tm1a(KOMP)Wtsi> PMID:20808945
- Nr2c2: Nr2c2<tm1b(EUCOMM)Wtsi>/Nr2c2<tm1b(EUCOMM)Wtsi>
- Dnajc21: Dnajc21<tm1.1(NCOM)Mfgc>/Dnajc21<tm1.1(NCOM)Mfgc>
- Npas2: Npas2<em1(IMPC)Mbp>/Npas2<em1(IMPC)Mbp>
- Gm5544: Gm5544<tm1a(KOMP)Wtsi>/Gm5544<tm1a(KOMP)Wtsi>
- Pole3: Pole3<em4Tbo>/Pole3<em4Tbo> PMID:32553171
- Arhgef12: Arhgef12<tm1b(KOMP)Wtsi>/Arhgef12<tm1b(KOMP)Wtsi>
- Prmt3: Prmt3<tm1a(EUCOMM)Wtsi>/Prmt3<tm1a(EUCOMM)Wtsi> PMID:25340873
- Rai14: Rai14<em1(IMPC)J>/Rai14<em1(IMPC)J>
- Napb: Napb<tm1b(EUCOMM)Hmgu>/Napb<tm1b(EUCOMM)Hmgu>
- Cachd1: Cachd1<em1(IMPC)J>/Cachd1<em1(IMPC)J>
- Ywhaz: Ywhaz<tm1b(EUCOMM)Hmgu>/Ywhaz<tm1b(EUCOMM)Hmgu>
- Thsd7b: Thsd7b<em1(IMPC)Kmpc>/Thsd7b<em1(IMPC)Kmpc>
- Dbn1: Dbn1<tm1a(KOMP)Wtsi>/Dbn1<tm1a(KOMP)Wtsi>; Dbn1<tm1b(KOMP)Wtsi>/Dbn1<tm1b(KOMP)Wtsi>
- A2ml1: A2ml1<em1(IMPC)Tcp>/A2ml1<em1(IMPC)Tcp>
- Tns3: Tns3<em1(IMPC)Bay>/Tns3<em1(IMPC)Bay>
- Nudcd2: Nudcd2<em1(IMPC)Bay>/Nudcd2<em1(IMPC)Bay>
- Itih4: Itih4<tm3b(KOMP)Wtsi>/Itih4<tm3b(KOMP)Wtsi>
- Mapk6: Mapk6<em1(IMPC)Mbp>/Mapk6<em1(IMPC)Mbp>
- Mfsd2a: Mfsd2a<tm1b(KOMP)Wtsi>/Mfsd2a<tm1b(KOMP)Wtsi>
- Brf1: Brf1<tm1.1Arte>/Brf1<+> PMID:30858608
- Fos (Fos proto-oncogene, AP-1 transcription factor subunit): Fos<em1(IMPC)Mbp>/Fos<em1(IMPC)Mbp>
- Atg7: Atg7<em1(IMPC)Ccpcz>/Atg7<em1(IMPC)Ccpcz>
- Ddx27: Ddx27<tm1a(KOMP)Wtsi>/Ddx27<tm1a(KOMP)Wtsi>
- Snx18 (sorting nexin 18): Snx18<tm1.1(KOMP)Vlcg>/Snx18<tm1.1(KOMP)Vlcg>
- Ing5: Ing5<em1(IMPC)J>/Ing5<em1(IMPC)J>; Ing5<tm1.1Avo>/Ing5<tm1.1Avo> PMID:37275850
- Rrp8 (ribosomal RNA processing 8): Rrp8<tm1.1(KOMP)Vlcg>/Rrp8<tm1.1(KOMP)Vlcg>
- Vwa7 (von Willebrand factor A domain containing 7): Vwa7<em1(IMPC)Bay>/Vwa7<em1(IMPC)Bay>
- Smchd1: Smchd1<em1(IMPC)Tcp>/Smchd1<em1(IMPC)Tcp>
- Fbxl12: Fbxl12<tm1Kei>/Fbxl12<tm1Kei> PMID:26124079
- Tusc3: Tusc3<em1(IMPC)J>/Tusc3<em1(IMPC)J>
- Bmi1: Bmi1<tm1.1(KOMP)Vlcg>/Bmi1<tm1.1(KOMP)Vlcg>
- Lrrc10 (leucine rich repeat containing 10): Lrrc10<tm1.1(KOMP)Vlcg>/Lrrc10<tm1.1(KOMP)Vlcg>
- Phox2b: Phox2b<Dilp1>/Phox2b<+> PMID:11929848
- Mtmr9: Mtmr9<tm1Wum>/Mtmr9<+> PMID:22056831
- Gpc2: Gpc2<tm1.1(KOMP)Vlcg>/Gpc2<tm1.1(KOMP)Vlcg>; Gpc2<tm1(KOMP)Vlcg>/Gpc2<tm1(KOMP)Vlcg>
- Eml3: Eml3<em1(IMPC)J>/Eml3<em1(IMPC)J>
- Clmp: Clmp<tm1Lex>/Clmp<tm1Lex>
- Arhgap28: Arhgap28<em1(IMPC)Mbp>/Arhgap28<em1(IMPC)Mbp>
- Lpgat1 (lysophosphatidylglycerol acyltransferase 1): Lpgat1<em1(IMPC)J>/Lpgat1<em1(IMPC)J>
- Dnaja1: Dnaja1<tm1.1(KOMP)Vlcg>/Dnaja1<tm1.1(KOMP)Vlcg>
- Slc6a2: Slc6a2<tm1b(EUCOMM)Hmgu>/Slc6a2<tm1b(EUCOMM)Hmgu>
- Smad6: Smad6<tm1Glvn>/Smad6<tm1Glvn> PMID:10655064
- Ccdc39: Ccdc39<tm2b(KOMP)Wtsi>/Ccdc39<tm2b(KOMP)Wtsi>
- Atg4b: Atg4b<Gt(OST264114)Lex>/Atg4b<Gt(OST264114)Lex> PMID:20634410
- Anapc7: Anapc7<em1(IMPC)J>/Anapc7<em1(IMPC)J>
- Rsad1: Rsad1<tm1.1(KOMP)Vlcg>/Rsad1<tm1.1(KOMP)Vlcg>
- Tbl1xr1: Tbl1xr1<tm1b(EUCOMM)Hmgu>/Tbl1xr1<tm1b(EUCOMM)Hmgu>
- Kiss1r: Kiss1r<tm1Rla>/Kiss1r<tm1Rla> PMID:17595229
- Trp53: Trp53<tm1Tyj>/Trp53<tm1Tyj> PMID:7922305; Trp53<tm1b(EUCOMM)Hmgu>/Trp53<tm1b(EUCOMM)Hmgu>
- Crygc: Crygc<tm1.1(KOMP)Vlcg>/Crygc<tm1.1(KOMP)Vlcg>
- C2cd5: C2cd5<em1(IMPC)Tcp>/C2cd5<em1(IMPC)Tcp>
- Krt2: Krt2<tm1b(KOMP)Wtsi>/Krt2<tm1b(KOMP)Wtsi>
- Adcyap1: Adcyap1<tm1Clw>/Adcyap1<tm1Clw> PMID:15217792
- Fgf14: Fgf14<em1(IMPC)Ccpcz>/Fgf14<em1(IMPC)Ccpcz>
- Zhx3: Zhx3<tm1.1(KOMP)Vlcg>/Zhx3<tm1.1(KOMP)Vlcg>
- Celf2: Celf2<tm1b(EUCOMM)Wtsi>/Celf2<tm1b(EUCOMM)Wtsi>
- Ncbp3: Ncbp3<tm1b(EUCOMM)Wtsi>/Ncbp3<tm1b(EUCOMM)Wtsi>
- Kit: Kit<W>/Kit<W-v> PMID:14869351
- Ankle2: Ankle2<em1(IMPC)Bay>/Ankle2<em1(IMPC)Bay>
- Best2: Best2<tm1b(EUCOMM)Hmgu>/Best2<tm1b(EUCOMM)Hmgu>
- Borcs8: Borcs8<tm1b(EUCOMM)Wtsi>/Borcs8<tm1b(EUCOMM)Wtsi>
- Slc4a7: Slc4a7<Gt(40G1)Cmhd>/Slc4a7<Gt(40G1)Cmhd> PMID:21947296
- Ccl22 (C-C motif chemokine ligand 22): Ccl22<tm1a(EUCOMM)Wtsi>/Ccl22<tm1a(EUCOMM)Wtsi>
- Klf16: Klf16<em1(IMPC)J>/Klf16<em1(IMPC)J>
- Cuta: Cuta<em1(IMPC)Mbp>/Cuta<em1(IMPC)Mbp>
- Dppa4: Dppa4<tm1.2Reik>/Dppa4<tm1.2Reik> PMID:34931676
- Appbp2: Appbp2<em1(IMPC)J>/Appbp2<em1(IMPC)J>
- Aplnr: Aplnr<tm1Dgen>/Aplnr<tm1Dgen> PMID:19578099; Aplnr<tm1.1(KOMP)Vlcg>/Aplnr<tm1.1(KOMP)Vlcg>
- Sort1: Sort1<tm1b(EUCOMM)Wtsi>/Sort1<tm1b(EUCOMM)Wtsi>
- Tomm6: Tomm6<tm1a(KOMP)Wtsi>/Tomm6<tm1a(KOMP)Wtsi>
- Fscn1: Fscn1<tm1.1(KOMP)Vlcg>/Fscn1<tm1.1(KOMP)Vlcg>
- Lypla1: Lypla1<tm1b(EUCOMM)Hmgu>/Lypla1<tm1b(EUCOMM)Hmgu>
- Kmt5b: Kmt5b<tm1a(KOMP)Wtsi>/Kmt5b<tm1a(KOMP)Wtsi>
- Cfap69: Cfap69<tm1b(KOMP)Wtsi>/Cfap69<tm1b(KOMP)Wtsi>
- Ergic2: Ergic2<em1(IMPC)Hmgu>/Ergic2<em1(IMPC)Hmgu>
- Frrs1l: Frrs1l<tm1b(EUCOMM)Hmgu>/Frrs1l<tm1b(EUCOMM)Hmgu>
- Sugp1: Sugp1<em1(IMPC)Mbp>/Sugp1<em1(IMPC)Mbp>
- F2: F2<tm1b(EUCOMM)Hmgu>/F2<tm1b(EUCOMM)Hmgu>
- Ddr1: Ddr1<tm1b(EUCOMM)Hmgu>/Ddr1<tm1b(EUCOMM)Hmgu>
- Panx3: Panx3<tm1b(KOMP)Wtsi>/Panx3<tm1b(KOMP)Wtsi>
- Zfp90: Zfp90<em1(IMPC)Bay>/Zfp90<em1(IMPC)Bay>
- Agr2: Agr2<tm1(KOMP)Vlcg>/Agr2<tm1(KOMP)Vlcg> PMID:25666625
- Sh2d7: Sh2d7<tm2b(KOMP)Mbp>/Sh2d7<tm2b(KOMP)Mbp>
- Katna1: Katna1<em1(IMPC)Rbrc>/Katna1<em1(IMPC)Rbrc>
- Srsf5: Srsf5<em1(IMPC)J>/Srsf5<em1(IMPC)J>
- Cnot6: Cnot6<tm1a(KOMP)Wtsi>/Cnot6<tm1a(KOMP)Wtsi>
- Dnai2: Dnai2<em1(IMPC)Tcp>/Dnai2<em1(IMPC)Tcp>
- Bpifa3: Bpifa3<tm1a(KOMP)Wtsi>/Bpifa3<tm1a(KOMP)Wtsi>
- Clpp (caseinolytic mitochondrial matrix peptidase proteolytic subunit): Clpp<Gt(IST11134F10)Tigm>/Clpp<Gt(IST11134F10)Tigm> PMID:23851121; Clpp<Gt(IST13563G11)Tigm>/Clpp<Gt(IST13563G11)Tigm> PMID:23851121
- Lrp4: Lrp4<tm1Her>/Lrp4<tm1Her> PMID:16207730
- Hmx2: Hmx2<tm1.1(KOMP)Vlcg>/Hmx2<tm1.1(KOMP)Vlcg>
- Jazf1: Jazf1<tm1b(EUCOMM)Wtsi>/Jazf1<tm1b(EUCOMM)Wtsi>
- Eya1: Eya1<tm1b(EUCOMM)Hmgu>/Eya1<tm1b(EUCOMM)Hmgu>
- Slc9a1 (solute carrier family 9 (sodium/hydrogen exchanger), member 1): Slc9a1<swe>/Slc9a1<swe> PMID:9335342
- Aldh7a1: Aldh7a1<tm1d(EUCOMM)Hmgu>/Aldh7a1<tm1d(EUCOMM)Hmgu> PMID:32969477
- Gpld1: Gpld1<tm1.1(KOMP)Vlcg>/Gpld1<tm1.1(KOMP)Vlcg>
- Tmco1: Tmco1<em1(IMPC)J>/Tmco1<em1(IMPC)J>
- Gtpbp6 (GTP binding protein 6 (putative)): Gtpbp6<em1(IMPC)Bay>/Gtpbp6<em1(IMPC)Bay>
- Lmx1a: Lmx1a<dr-J>/Lmx1a<dr-J>
- Zscan21: Zscan21<tm2b(EUCOMM)Wtsi>/Zscan21<tm2b(EUCOMM)Wtsi>
- Atp1a3: Atp1a3<tm1.1Tmklh>/Atp1a3<+> PMID:27549929
- S100a14: S100a14<tm1b(EUCOMM)Hmgu>/S100a14<tm1b(EUCOMM)Hmgu>
- Higd2a: Higd2a<tm1.1(KOMP)Vlcg>/Higd2a<tm1.1(KOMP)Vlcg>
- Fbxw8: Fbxw8<tm1b(EUCOMM)Hmgu>/Fbxw8<tm1b(EUCOMM)Hmgu>
- Smpd4: Smpd4<tm2b(KOMP)Wtsi>/Smpd4<tm2b(KOMP)Wtsi>
- Prkg1: Prkg1<tm1b(KOMP)Wtsi>/Prkg1<tm1b(KOMP)Wtsi>
- Myo1b: Myo1b<em1(IMPC)J>/Myo1b<em1(IMPC)J>
- Cdh23: Cdh23<tm2b(EUCOMM)Wtsi>/Cdh23<tm2b(EUCOMM)Wtsi>
- Srgap2: Srgap2<Gt(XH102)Byg>/Srgap2<Gt(XH102)Byg> PMID:22559944
- Nectin4: Nectin4<em1(IMPC)J>/Nectin4<em1(IMPC)J>
- Htra2: Htra2<tm1.1(KOMP)Vlcg>/Htra2<tm1.1(KOMP)Vlcg>
- wrpl: wrpl/wrpl
- Hr: Hr<rh-10J>/Hr<rh-10J>
- Ankrd48: Ankrd48<em1(IMPC)Tcp>/Ankrd48<em1(IMPC)Tcp>
- Strc: Strc<em1(IMPC)Bay>/Strc<em1(IMPC)Bay>
- Arhgef15: Arhgef15<tm1.1(KOMP)Vlcg>/Arhgef15<tm1.1(KOMP)Vlcg>
- Tdo2: Tdo2<tm1b(KOMP)Mbp>/Tdo2<tm1b(KOMP)Mbp>
- Ubn2: Ubn2<em1(IMPC)Tcp>/Ubn2<em1(IMPC)Tcp>
- Parp1: Parp1<tm1b(EUCOMM)Hmgu>/Parp1<tm1b(EUCOMM)Hmgu>
- Brat1: Brat1<em1(IMPC)Bay>/Brat1<em1(IMPC)Bay>
- Scarb2: Scarb2<em2(IMPC)Tcp>/Scarb2<em2(IMPC)Tcp>
- Exosc3 (exosome component 3): Exosc3<tm1.1(KOMP)Vlcg>/Exosc3<tm1.1(KOMP)Vlcg>
- Cdk4: Cdk4<tm1b(NCOM)Mfgc>/Cdk4<tm1b(NCOM)Mfgc>
- Gopc: Gopc<tm1e.1(EUCOMM)Wtsi>/Gopc<tm1e.1(EUCOMM)Wtsi>
- Nhlh1: Nhlh1<tm1b(KOMP)Wtsi>/Nhlh1<tm1b(KOMP)Wtsi>
- Mecp2: Mecp2<tm1.1Mitoh>/Y PMID:22375006; Mecp2<tm1.1Mitoh>/Mecp2<+> PMID:22375006; Mecp2<tm1.1Mitoh>/Mecp2<tm1.1Mitoh> PMID:22375006
- Adcy9: Adcy9<tm1b(EUCOMM)Wtsi>/Adcy9<tm1b(EUCOMM)Wtsi> PMID:29539633; Adcy9<Gt(OST193739)Lex>/Adcy9<Gt(OST193739)Lex> PMID:28717248
- Ctsd: Ctsd<m1J>/Ctsd<m1J>; Ctsd<tm1b(EUCOMM)Wtsi>/Ctsd<tm1b(EUCOMM)Wtsi>
- Adgrb3: Adgrb3<em1(IMPC)Bay>/Adgrb3<em1(IMPC)Bay>
- Oat: Oat<rhg>/Oat<rhg>; Oat<rhg>/Oat<tm1Dva> PMID:25264521
- Ube2o: Ube2o<tm1.1(KOMP)Mbp>/Ube2o<tm1.1(KOMP)Mbp>
- Mtor: Mtor<tm1Lgm>/Mtor<tm1Lgm> PMID:21079150
- Rnf187 (ring finger protein 187): Rnf187<em1(IMPC)J>/Rnf187<em1(IMPC)J>
- Ret: Ret<tm2(RET)Vpa>/Ret<tm2(RET)Vpa> PMID:11562352
- Isyna1: Isyna1<em1(IMPC)Bay>/Isyna1<em1(IMPC)Bay>
- Emb: Emb<tm1b(KOMP)Wtsi>/Emb<tm1b(KOMP)Wtsi>
- Edaradd: Edaradd<em1(IMPC)Bay>/Edaradd<em1(IMPC)Bay>
- Chn1: Chn1<em1(IMPC)J>/Chn1<em1(IMPC)J>
- Caskin1: Caskin1<tm1b(KOMP)Wtsi>/Caskin1<tm1b(KOMP)Wtsi>
- Sh3pxd2a: Sh3pxd2a<Gt(OST445753)Lex>/Sh3pxd2a<Gt(OST445753)Lex> PMID:25259869
- Otx2: Otx2<tm1Sla>/Otx2<+> PMID:8565836; Otx2<tm1Pas>/Otx2<+> PMID:23811236
- Papolg: Papolg<em1(IMPC)J>/Papolg<em1(IMPC)J>
- Mfsd1: Mfsd1<em1(IMPC)Tcp>/Mfsd1<em1(IMPC)Tcp>
- Pdpn: Pdpn<tm1b(EUCOMM)Wtsi>/Pdpn<tm1b(EUCOMM)Wtsi>
- Kyat1 (kynurenine aminotransferase 1): Kyat1<tm1b(KOMP)Wtsi>/Kyat1<tm1b(KOMP)Wtsi>
- Gpr139: Gpr139<tm1.1(KOMP)Vlcg>/Gpr139<tm1.1(KOMP)Vlcg>
- Socs1: Socs1<tm3.1Wehi>/Socs1<tm3.1Wehi> PMID:12705851
- Flrt2: Flrt2<tm1Rob>/Flrt2<tm1Rob> PMID:21350012
- Itga8: Itga8<tm1b(KOMP)Wtsi>/Itga8<tm1b(KOMP)Wtsi>
- Dnm2: Dnm2<tm1.1(KOMP)Vlcg>/Dnm2<tm1.1(KOMP)Vlcg>; Dnm2<tm4.1Ics>/Dnm2<+> PMID:32809972
- Ascc1 (activating signal cointegrator 1 complex subunit 1): Ascc1<em1(IMPC)Bay>/Ascc1<em1(IMPC)Bay>
- Cdan1: Cdan1<tm1b(KOMP)Wtsi>/Cdan1<tm1b(KOMP)Wtsi>
- Xpot: Xpot<tm3b(EUCOMM)Hmgu>/Xpot<tm3b(EUCOMM)Hmgu>
- Bloc1s5: Bloc1s5<em1(IMPC)Tcp>/Bloc1s5<em1(IMPC)Tcp>
- Far1: Far1<em1(IMPC)Wtsi>/Far1<em1(IMPC)Wtsi> PMID:37039784
- Hltf: Hltf<em1(IMPC)Bay>/Hltf<em1(IMPC)Bay>
- Spef1 (sperm flagellar 1): Spef1<tm1.1(KOMP)Vlcg>/Spef1<tm1.1(KOMP)Vlcg>
- Wfdc2: Wfdc2<em1(IMPC)H>/Wfdc2<em1(IMPC)H>
- Elovl6: Elovl6<tm1b(EUCOMM)Hmgu>/Elovl6<tm1b(EUCOMM)Hmgu>
- Obp2b: Obp2b<em1(IMPC)Kmpc>/Obp2b<em1(IMPC)Kmpc>
- Dnal4: Dnal4<tm1b(EUCOMM)Wtsi>/Dnal4<tm1b(EUCOMM)Wtsi>
- Crtc3: Crtc3<tm1b(KOMP)Wtsi>/Crtc3<tm1b(KOMP)Wtsi>
- Specc1l: Specc1l<em4Kumc>/Specc1l<+> PMID:34302166; Specc1l<em3Kumc>/Specc1l<+> PMID:34302166
- Coa8: Coa8<em1(IMPC)Bay>/Coa8<em1(IMPC)Bay>
- Tmem209: Tmem209<em1(IMPC)Tcp>/Tmem209<em1(IMPC)Tcp>
- Dsg2: Dsg2<tm1b(EUCOMM)Wtsi>/Dsg2<tm1b(EUCOMM)Wtsi>
- Gng13: Gng13<tm1.1(KOMP)Vlcg>/Gng13<tm1.1(KOMP)Vlcg>
- Ca4: Car4<tm1b(EUCOMM)Wtsi>/Car4<tm1b(EUCOMM)Wtsi>
- Vwce: Vwce<em1(IMPC)Bay>/Vwce<em1(IMPC)Bay>
- Pttg1: Pttg1<tm1b(EUCOMM)Wtsi>/Pttg1<tm1b(EUCOMM)Wtsi>
- Gja1: Gja1<tm3Gfi>/Gja1<+> PMID:18077386
- Chtf18: Chtf18<tm1b(KOMP)Wtsi>/Chtf18<tm1b(KOMP)Wtsi>
- Ifngr1: Ifngr1<em1(IMPC)Mbp>/Ifngr1<em1(IMPC)Mbp>
- Hmox1: Hmox1<em1(IMPC)Mbp>/Hmox1<em1(IMPC)Mbp>
- Chd2: Chd2<Gt(RRBO46)Byg>/Chd2<+> PMID:18386809
- Erp44: Erp44<tm1a(KOMP)Wtsi>/Erp44<tm1a(KOMP)Wtsi>
- Scn8a: Scn8a<em1(IMPC)Bay>/Scn8a<em1(IMPC)Bay>
- Flrt3: Flrt3<tm1Rob>/Flrt3<tm1Rob> PMID:21350012
- Fmc1: Fmc1<tm1b(EUCOMM)Wtsi>/Fmc1<tm1b(EUCOMM)Wtsi>
- AI467606: AI467606<tm2b(EUCOMM)Wtsi>/AI467606<tm2b(EUCOMM)Wtsi>
- Nfil3: Nfil3<tm1.1(KOMP)Vlcg>/Nfil3<tm1.1(KOMP)Vlcg>
- Lrrc49: Lrrc49<tm1b(EUCOMM)Wtsi>/Lrrc49<tm1b(EUCOMM)Wtsi>
- Nhlh2: Nhlh2<tm1b(KOMP)Mbp>/Nhlh2<tm1b(KOMP)Mbp>
- Actb: Actb<tm3.1(Sirt1)Npa>/Actb<+> PMID:17877786
- Plcb4: Plcb4<tm1b(EUCOMM)Wtsi>/Plcb4<tm1b(EUCOMM)Wtsi>
- Spata21: Spata21<em1(IMPC)Bay>/Spata21<em1(IMPC)Bay>
- Phf20: Phf20<tm1a(EUCOMM)Wtsi>/Phf20<tm1a(EUCOMM)Wtsi>
- Nsun2: Nsun2<tm1a(EUCOMM)Wtsi>/Nsun2<tm1a(EUCOMM)Wtsi> PMID:25340873
- Cldn12: Cldn12<tm1.1(KOMP)Vlcg>/Cldn12<tm1.1(KOMP)Vlcg> PMID:31511021
- Fkbp5: Fkbp5<tm1b(KOMP)Wtsi>/Fkbp5<tm1b(KOMP)Wtsi>
- Ptp4a1: Ptp4a1<Gt(CC0606)Wtsi>/Ptp4a1<Gt(CC0606)Wtsi> PMID:27666520
- T: T<c-2H>/T<+>
- Camsap3: Camsap3<tm1a(EUCOMM)Wtsi>/Camsap3<tm1a(EUCOMM)Wtsi> PMID:29539633
- Zscan10: Zscan10<tm2a(EUCOMM)Wtsi>/Zscan10<tm2a(EUCOMM)Wtsi>
- Bbs4: Bbs4<tm1Vcs>/Bbs4<tm1Vcs> PMID:15173597; Bbs4<tm1b(EUCOMM)Hmgu>/Bbs4<tm1b(EUCOMM)Hmgu>
- Fxr2: Fxr2<tm2b(EUCOMM)Wtsi>/Fxr2<tm2b(EUCOMM)Wtsi>
- Acp6: Acp6<em1(IMPC)Hmgu>/Acp6<em1(IMPC)Hmgu>
- Lfng: Lfng<tm1Rjo>/Lfng<tm1Rjo> PMID:19956724
- Dcxr: Dcxr<tm1.1(KOMP)Vlcg>/Dcxr<tm1.1(KOMP)Vlcg>
- Ggnbp2: Ggnbp2<tm1b(KOMP)Wtsi>/Ggnbp2<tm1b(KOMP)Wtsi>
- Grin2b: Grin2b<tm1e.1(KOMP)Wtsi>/Grin2b<tm1e.1(KOMP)Wtsi>
- Gtpbp2: Gtpbp2<tm1b(KOMP)Mbp>/Gtpbp2<tm1b(KOMP)Mbp>
- Rab32 (RAB32, member RAS oncogene family): Rab32<tm1b(KOMP)Wtsi>/Rab32<tm1b(KOMP)Wtsi>
- Ccnt2: Ccnt2<tm1b(EUCOMM)Wtsi>/Ccnt2<tm1b(EUCOMM)Wtsi>
- Cxcl14: Cxcl14<tm1Bmsr>/Cxcl14<tm1Bmsr> PMID:17130243
- Hhex: Hhex<tm1.1Tmj>/Hhex<+> PMID:21445260
- Zranb1: Zranb1<tm1b(EUCOMM)Hmgu>/Zranb1<tm1b(EUCOMM)Hmgu>
- Tbck: Tbck<tm1b(EUCOMM)Hmgu>/Tbck<tm1b(EUCOMM)Hmgu>
- Vipr1: Vipr1<tm1Msod>/Vipr1<tm1Msod> PMID:21697765; Vipr1<tm1Dgen>/Vipr1<tm1Dgen>
- Fbxw9: Fbxw9<tm1a(EUCOMM)Wtsi>/Fbxw9<tm1a(EUCOMM)Wtsi>
- Prkab2: Prkab2<tm1b(EUCOMM)Hmgu>/Prkab2<tm1b(EUCOMM)Hmgu>
- Capza2: Capza2<tm1b(KOMP)Wtsi>/Capza2<tm1b(KOMP)Wtsi>
- Kdm3b: Kdm3b<em1(IMPC)Tcp>/Kdm3b<em1(IMPC)Tcp>
- Clec16a (C-type lectin domain family 16, member A): Clec16a<curt>/Clec16a<curt>
- Tor1a: Tor1a<tm4.2Wtd>/Tor1a<tm4.2Wtd> PMID:26370418
- Ccdc25: Ccdc25<em1(IMPC)Mbp>/Ccdc25<em1(IMPC)Mbp>
- St13: St13<em1(IMPC)J>/St13<em1(IMPC)J>
- Riiad1: Riiad1<tm1b(KOMP)Wtsi>/Riiad1<tm1b(KOMP)Wtsi>
- Rhbdl3: Rhbdl3<tm1b(EUCOMM)Wtsi>/Rhbdl3<tm1b(EUCOMM)Wtsi>
- Ache: Ache<em1(IMPC)Mbp>/Ache<em1(IMPC)Mbp>
- Aak1: Aak1<tm1b(EUCOMM)Hmgu>/Aak1<tm1b(EUCOMM)Hmgu>
- Bambi: Bambi<tm1.1(KOMP)Vlcg>/Bambi<tm1.1(KOMP)Vlcg>
- Polrmt: Polrmt<em1(IMPC)Mbp>/Polrmt<em1(IMPC)Mbp>
- Chrnb2: Chrnb2<tm1b(EUCOMM)Hmgu>/Chrnb2<tm1b(EUCOMM)Hmgu>
- Rpl29: Rpl29<tm1Udel>/Rpl29<tm1Udel> PMID:17195189; Rpl29<tm2Udel>/Rpl29<tm2Udel> PMID:17195189
- Bbox1: Bbox1<tm1b(KOMP)Wtsi>/Bbox1<tm1b(KOMP)Wtsi>
- Elavl3: Elavl3<tm1.1Rbd>/Elavl3<tm1.1Rbd> PMID:22998874
- Cers1: Cers1<tm1b(EUCOMM)Hmgu>/Cers1<tm1b(EUCOMM)Hmgu>
- Tmem65: Tmem65<em1(IMPC)Tcp>/Tmem65<em1(IMPC)Tcp>
- Cacybp: Cacybp<tm1b(EUCOMM)Wtsi>/Cacybp<tm1b(EUCOMM)Wtsi>
- Poc1a (POC1 centriolar protein A): Poc1a<tm1.1(KOMP)Mbp>/Poc1a<tm1.1(KOMP)Mbp>
- Tubb2b: Tubb2b<em1(IMPC)J>/Tubb2b<em1(IMPC)J>
- Tph2: Tph2<em1(IMPC)Mbp>/Tph2<em1(IMPC)Mbp>
- Resf1: Resf1<em1(IMPC)Mbp>/Resf1<em1(IMPC)Mbp>
- Cttn: Cttn<tm1.2Dvst>/Cttn<tm1.2Dvst> PMID:21788407; Cttn<tm1.2Dvst>/Cttn<+> PMID:21788407
- Safb2: Safb2<em1(IMPC)J>/Safb2<em1(IMPC)J>
- Cdon: Cdon<tm1b(EUCOMM)Hmgu>/Cdon<tm1b(EUCOMM)Hmgu>
- Ahnak: Ahnak<tm1b(KOMP)Mbp>/Ahnak<tm1b(KOMP)Mbp>
- Pcdh9: Pcdh9<tm1.1(KOMP)Vlcg>/Pcdh9<tm1.1(KOMP)Vlcg>
- Thra: Thra<tm1b(EUCOMM)Wtsi>/Thra<tm1b(EUCOMM)Wtsi>
- Gcdh: Gcdh<tm2b(EUCOMM)Hmgu>/Gcdh<tm2b(EUCOMM)Hmgu>
- Fnbp1l: Fnbp1l<tm1.1(KOMP)Vlcg>/Fnbp1l<tm1.1(KOMP)Vlcg>
- Camk2b: Camk2b<tm1b(EUCOMM)Hmgu>/Camk2b<tm1b(EUCOMM)Hmgu>
- Bptf: Bptf<em1(IMPC)Bay>/Bptf<em1(IMPC)Bay>
- Ubn1: Ubn1<em1(IMPC)J>/Ubn1<em1(IMPC)J>
- Wrn: Wrn<tm1Led>/Wrn<tm1Led> PMID:9789047
- Krt19: Krt19<tm2Mmt>/Krt19<tm2Mmt> PMID:11062258
- Jak3 (Janus kinase 3): Jak3<em1(IMPC)Mbp>/Jak3<em1(IMPC)Mbp>
- Txlna: Txlna<tm1b(EUCOMM)Hmgu>/Txlna<tm1b(EUCOMM)Hmgu>
- Tardbp: Tardbp<em1Rhbr>/Tardbp<em1Rhbr> PMID:29556029
- Tnfrsf9 (tumor necrosis factor receptor superfamily, member 9): Tnfrsf9<tm1b(EUCOMM)Wtsi>/Tnfrsf9<tm1b(EUCOMM)Wtsi>
- Mapkapk5: Mapkapk5<tm1b(EUCOMM)Wtsi>/Mapkapk5<tm1b(EUCOMM)Wtsi>
- Lrrk2 (leucine-rich repeat kinase 2): Lrrk2<tm1Tmd>/Lrrk2<tm1Tmd> PMID:20016100
- Gnb3: Gnb3<tm1(KOMP)Vlcg>/Gnb3<tm1(KOMP)Vlcg> PMID:22895717
- Chy6: Chy6/Chy6<+> PMID:12644183
- Lrat: Lrat<tm1.1(KOMP)Vlcg>/Lrat<tm1.1(KOMP)Vlcg>
- Xylt1: Xylt1<npo>/Xylt1<npo> PMID:24161523
- Notum: Notum<em1(IMPC)Tcp>/Notum<em1(IMPC)Tcp>
- App: App<tm1b(KOMP)Wtsi>/App<tm1b(KOMP)Wtsi>
- Rock1: Rock1<tm1b(NCOM)Mfgc>/Rock1<tm1b(NCOM)Mfgc>
- Acvr2a: Acvr2a<tm1.1(KOMP)Vlcg>/Acvr2a<tm1.1(KOMP)Vlcg>
- Atp5mc2: Atp5mc2<tm2b(EUCOMM)Hmgu>/Atp5mc2<tm2b(EUCOMM)Hmgu>
- Cep131: Cep131<Gt(CC0635)Wtsi>/Cep131<Gt(CC0635)Wtsi> PMID:24415959
- Lpp: Lpp<tm1b(KOMP)Wtsi>/Lpp<tm1b(KOMP)Wtsi>
- Drc2: Ccdc65<em1(IMPC)Mbp>/Ccdc65<em1(IMPC)Mbp>
- Slc7a7: Slc7a7<em1Lbu>/Slc7a7<em1Lbu> PMID:32504080
- Snx22: Snx22<tm1.1(KOMP)Wtsi>/Snx22<tm1.1(KOMP)Wtsi>
- Sbno2: Sbno2<tm1.1Aki>/Sbno2<tm1.1Aki> PMID:23980096
- Tmcc2: Tmcc2<em1(IMPC)Mbp>/Tmcc2<em1(IMPC)Mbp>
- Tmbim7: Tmbim7<tm1.1(KOMP)Vlcg>/Tmbim7<tm1.1(KOMP)Vlcg>
- Lrp1b: Lrp1b<em1(IMPC)Hmgu>/Lrp1b<em1(IMPC)Hmgu>
- Slc25a42: Slc25a42<em1(IMPC)J>/Slc25a42<em1(IMPC)J>
- Apbb2: Apbb2<tm1.1(KOMP)Vlcg>/Apbb2<tm1.1(KOMP)Vlcg>
- Kntc1: Kntc1<tm1b(EUCOMM)Hmgu>/Kntc1<tm1b(EUCOMM)Hmgu>
- Septin10: Septin10<tm1a(KOMP)Wtsi>/Septin10<tm1a(KOMP)Wtsi>
- Capn15: Capn15<tm2d(EUCOMM)Hmgu>/Capn15<tm2d(EUCOMM)Hmgu> PMID:32885237
- Ptpn6 (protein tyrosine phosphatase, non-receptor type 6): Ptpn6<me>/Ptpn6<me> PMID:1184950
- Ednrb: Ednrb<s-l>/Ednrb<s-l> PMID:5917257
- Ppargc1a: Ppargc1a<em1(IMPC)Bay>/Ppargc1a<em1(IMPC)Bay>
- Podn: Podn<tm1b(KOMP)Wtsi>/Podn<tm1b(KOMP)Wtsi>
- Tuba1a: Tuba1a<em1(IMPC)Bay>/Tuba1a<em1(IMPC)Bay>
- Golga4: Golga4<em1(IMPC)Bay>/Golga4<em1(IMPC)Bay>
- Hipk2: Hipk2<tm2b(EUCOMM)Hmgu>/Hipk2<tm2b(EUCOMM)Hmgu>
- Drg1: Drg1<em1(IMPC)Tcp>/Drg1<em1(IMPC)Tcp> PMID:37179472
- Ap4e1: Ap4e1<em1(IMPC)Bay>/Ap4e1<em1(IMPC)Bay>
- Ammecr1l (AMME chromosomal region gene 1-like): Ammecr1l<em1(IMPC)Kmpc>/Ammecr1l<em1(IMPC)Kmpc>
- Idh1: Idh1<tm1b(EUCOMM)Wtsi>/Idh1<tm1b(EUCOMM)Wtsi>
- Edar: Edar<tm1b(KOMP)Wtsi>/Edar<tm1b(KOMP)Wtsi>
- P4hb: P4hb<tm1b(KOMP)Wtsi>/P4hb<tm1b(KOMP)Wtsi>
- Ptp4a2: Ptp4a2<Gt(AQ0673)Wtsi>/Ptp4a2<Gt(AQ0673)Wtsi> PMID:27666520
- Epb41: Epb41<tm1b(KOMP)Mbp>/Epb41<tm1b(KOMP)Mbp>
- Slc12a2: Slc12a2<em1Dlp>/Slc12a2<em1Dlp> PMID:31655271
- Ddx39a: Ddx39a<tm1b(KOMP)Wtsi>/Ddx39a<tm1b(KOMP)Wtsi>
- Gdpd5: Gdpd5<tm1b(EUCOMM)Hmgu>/Gdpd5<tm1b(EUCOMM)Hmgu>
- Rhbdf1: Rhbdf1<tm1.1(KOMP)Vlcg>/Rhbdf1<tm1.1(KOMP)Vlcg>
- Slc2a8: Slc2a8<tm1.1Asch>/Slc2a8<tm1.1Asch> PMID:18428038
- Stmn2: Stmn2<em1Jmi>/Stmn2<em1Jmi> PMID:35767949
- Agpat3: Agpat3<tm1a(EUCOMM)Wtsi>/Agpat3<tm1a(EUCOMM)Wtsi>
- Nfat5: Nfat5<tm1b(KOMP)Wtsi>/Nfat5<tm1b(KOMP)Wtsi>
- Dip2c: Dip2c<em1(IMPC)Tcp>/Dip2c<em1(IMPC)Tcp>
- Ptpn14: Ptpn14<tm1.1(KOMP)Vlcg>/Ptpn14<tm1.1(KOMP)Vlcg>
- Ldha: Ldha<a-m7Neu>/Ldha<a-m7Neu> PMID:10886019
- Bcl9: Bcl9<em1(IMPC)Bay>/Bcl9<em1(IMPC)Bay>
- Dock6: Dock6<em1(IMPC)J>/Dock6<em1(IMPC)J>
- Jmjd1c: Jmjd1c<tm1a(EUCOMM)Wtsi>/Jmjd1c<tm1a(EUCOMM)Wtsi>
- Gapdh: Gapdh<m4Neu>/Gapdh<+> PMID:17874335; Gapdh<M6Neu>/Gapdh<+> PMID:17874335
- Myo5a: Myo5a<tm1e(KOMP)Wtsi>/Myo5a<tm1e(KOMP)Wtsi> PMID:23349704
- Rnf31: Rnf31<tm1b(KOMP)Wtsi>/Rnf31<tm1b(KOMP)Wtsi>
- Chmp2b: Chmp2b<em1(IMPC)Mbp>/Chmp2b<em1(IMPC)Mbp>
- Clec1b: Clec1b<tm1Lex>/Clec1b<tm1Lex> PMID:20562862
- Dnajb12: Dnajb12<tm1.1(KOMP)Vlcg>/Dnajb12<tm1.1(KOMP)Vlcg>
- Bicdl1: Bicdl1<tm2b(EUCOMM)Wtsi>/Bicdl1<tm2b(EUCOMM)Wtsi>
- Ing2: Ing2<tm1.1(KOMP)Vlcg>/Ing2<tm1.1(KOMP)Vlcg>
- Dpy19l1: Dpy19l1<em1(IMPC)Mbp>/Dpy19l1<em1(IMPC)Mbp>
- Angpt2: Angpt2<em1(IMPC)Mbp>/Angpt2<em1(IMPC)Mbp>
- Otog: Otog<em1(IMPC)J>/Otog<em1(IMPC)J>
- Dnaaf3: Dnaaf3<em1(IMPC)J>/Dnaaf3<em1(IMPC)J>
- Sack1h: Fam83h<em1(IMPC)Ccpcz>/Fam83h<em1(IMPC)Ccpcz>
- Dtnbp1: Dtnbp1<tm1b(EUCOMM)Hmgu>/Dtnbp1<tm1b(EUCOMM)Hmgu>
- Rasa3: Rasa3<scat>/Rasa3<scat> PMID:2383655
- Inpp5a: Inpp5a<Gt(OST50073)Lex>/Inpp5a<Gt(OST50073)Lex> PMID:26051944
- Odad4: Odad4<em#Omra>/Odad4<em#Omra> PMID:27486780
- Aprt (adenine phosphoribosyl transferase): Aprt<tm1Dwm>/Aprt<tm1Dwm> PMID:8864750; Aprt<em1(IMPC)Hmgu>/Aprt<em1(IMPC)Hmgu>
- Smim8: Smim8<tm1.1(KOMP)Vlcg>/Smim8<tm1.1(KOMP)Vlcg>
- Chd7 (chromodomain helicase DNA binding protein 7): Chd7<Coa1>/Chd7<+> PMID:22658483
- Pxdn: Pxdn<em1(IMPC)J>/Pxdn<em1(IMPC)J>
- Rnf38: Rnf38<tm1b(KOMP)Wtsi>/Rnf38<tm1b(KOMP)Wtsi>
- gro86: gro86/gro86
- Dhx34: Dhx34<em1(IMPC)Bay>/Dhx34<em1(IMPC)Bay>
- Dspp: Dspp<tm1.1(KOMP)Vlcg>/Dspp<tm1.1(KOMP)Vlcg>
- Zfp689: Zfp689<tm1.1(KOMP)Vlcg>/Zfp689<tm1.1(KOMP)Vlcg>
- Foxn1: Foxn1<tm1.1(KOMP)Vlcg>/Foxn1<tm1.1(KOMP)Vlcg>
- Elapor1: Elapor1<tm1b(EUCOMM)Hmgu>/Elapor1<tm1b(EUCOMM)Hmgu>
- Ptgs2: Ptgs2<tm2(Ptgs1)Fun>/Ptgs2<tm2(Ptgs1)Fun> PMID:17110378
- Usp19: Usp19<tm1b(EUCOMM)Hmgu>/Usp19<tm1b(EUCOMM)Hmgu>
- Rnf19b: Rnf19b<em1(IMPC)Ccpcz>/Rnf19b<em1(IMPC)Ccpcz>
- Pdhb: Pdhb<em1(IMPC)Bay>/Pdhb<em1(IMPC)Bay>
- Ublcp1: Ublcp1<tm1b(KOMP)Wtsi>/Ublcp1<tm1b(KOMP)Wtsi>
- Tiparp (TCDD-inducible poly(ADP-ribose) polymerase): Tiparp<tm1b(EUCOMM)Wtsi>/Tiparp<tm1b(EUCOMM)Wtsi>
- Ss18: Ss18<tm1Adg>/Ss18<+> PMID:16926188
- Pax7: Pax7<tm1.1(KOMP)Vlcg>/Pax7<tm1.1(KOMP)Vlcg>
- Hmgn2: Hmgn2<tm1b(KOMP)Wtsi>/Hmgn2<tm1b(KOMP)Wtsi>
- Arid4b: Arid4b<tm1b(EUCOMM)Wtsi>/Arid4b<tm1b(EUCOMM)Wtsi>
- Dnajb11: Dnajb11<tm1b(EUCOMM)Wtsi>/Dnajb11<tm1b(EUCOMM)Wtsi>
- Sema3f: Sema3f<tm1b(EUCOMM)Hmgu>/Sema3f<tm1b(EUCOMM)Hmgu>
- Slc26a9: Slc26a9<em1(IMPC)Mbp>/Slc26a9<em1(IMPC)Mbp>
- Pak6: Pak6<em1(IMPC)Bay>/Pak6<em1(IMPC)Bay>
- Cacng3: Cacng3<em1(IMPC)J>/Cacng3<em1(IMPC)J>
- Unc13b: Unc13b<tm1b(KOMP)Wtsi>/Unc13b<tm1b(KOMP)Wtsi>
- Col11a2: Col11a2<tm1b(KOMP)Wtsi>/Col11a2<tm1b(KOMP)Wtsi>
- Arid1b: Arid1b<tm1b(EUCOMM)Hmgu>/Arid1b<tm1b(EUCOMM)Hmgu>
- Prepl: Prepl<em1(IMPC)H>/Prepl<em1(IMPC)H>
- Lrp12 (low density lipoprotein-related protein 12): Lrp12<em1(IMPC)Bay>/Lrp12<em1(IMPC)Bay>
- Mrm1: Mrm1<tm2a(EUCOMM)Wtsi>/Mrm1<tm2a(EUCOMM)Wtsi>
- Tra2a: Tra2a<tm2b(EUCOMM)Hmgu>/Tra2a<tm2b(EUCOMM)Hmgu>
- Pcsk1: Pcsk1<tm1b(EUCOMM)Wtsi>/Pcsk1<tm1b(EUCOMM)Wtsi>
- Rrbp1 (ribosome binding protein 1): Rrbp1<em1(IMPC)J>/Rrbp1<em1(IMPC)J>
- Lhx6: Lhx6<tm1b(KOMP)Wtsi>/Lhx6<tm1b(KOMP)Wtsi>
- 2310061I04Rik: 2310061I04Rik<em1(IMPC)Bay>/2310061I04Rik<em1(IMPC)Bay>
- Fbxo30: Fbxo30<tm1b(KOMP)Wtsi>/Fbxo30<tm1b(KOMP)Wtsi>
- Lemd2: Lemd2<em1(IMPC)Bay>/Lemd2<em1(IMPC)Bay>
- Pde2a: Pde2a<tm1Dgen>/Pde2a<tm1Dgen>
- Frem1: Frem1<eyes2>/Frem1<eyes2> PMID:23221805
- Fbxl20: Fbxl20<tm1b(KOMP)Wtsi>/Fbxl20<tm1b(KOMP)Wtsi>
- Cnga3: Cnga3<tm1.1(KOMP)Vlcg>/Cnga3<tm1.1(KOMP)Vlcg>
- Cdh5: Cdh5<tm3(Cdh5/Ctnna1)Dvst>/Cdh5<tm3(Cdh5/Ctnna1)Dvst> PMID:21857650
- Loxl2: Loxl2<em1(IMPC)H>/Loxl2<em1(IMPC)H>
- Pdgfc: Pdgfc<tm1b(EUCOMM)Hmgu>/Pdgfc<tm1b(EUCOMM)Hmgu>
- Lins1: Lins1<em1(IMPC)J>/Lins1<em1(IMPC)J>
- Bscl2: Bscl2<tm1Geno>/Bscl2<tm1Geno> PMID:23680914
- Eml1 (echinoderm microtubule associated protein like 1): Eml1<tm1.2Ics>/Eml1<tm1.2Ics> PMID:31173351; Eml1<tvrm360>/Eml1<tvrm360> PMID:32221352
- Chst14: Chst14<em1(IMPC)Tcp>/Chst14<em1(IMPC)Tcp>
- Chpt1: Chpt1<tm1b(EUCOMM)Wtsi>/Chpt1<tm1b(EUCOMM)Wtsi>
- Rtp4: Rtp4<tm1b(EUCOMM)Hmgu>/Rtp4<tm1b(EUCOMM)Hmgu>
- Agl: Agl<tm1b(EUCOMM)Wtsi>/Agl<tm1b(EUCOMM)Wtsi>
- Myb: Myb<tm1b(KOMP)Wtsi>/Myb<tm1b(KOMP)Wtsi>
- Dnajc12: Dnajc12<em1(IMPC)Bay>/Dnajc12<em1(IMPC)Bay>
- Gde1: Gde1<tm1b(EUCOMM)Hmgu>/Gde1<tm1b(EUCOMM)Hmgu>
- Lpin2: Lpin2<tm1b(KOMP)Wtsi>/Lpin2<tm1b(KOMP)Wtsi>
- Unc5c: Unc5c<rcm>/Unc5c<rcm> PMID:1401878
- Mta1: Mta1<em1(IMPC)Ccpcz>/Mta1<em1(IMPC)Ccpcz>
- Dennd2d: Dennd2d<tm2b(KOMP)Mbp>/Dennd2d<tm2b(KOMP)Mbp>
- Gramd1b: Gramd1b<em1(IMPC)J>/Gramd1b<em1(IMPC)J>
- Serpina1b: Serpina1b<tm1Jti>/Serpina1b<tm1Jti> PMID:15516792; Serpina1b<tm1Jti>/Serpina1b<+> PMID:15516792
- Cpt2 (carnitine palmitoyltransferase 2): Cpt2<tm1b(KOMP)Wtsi>/Cpt2<tm1b(KOMP)Wtsi>
- Pfdn6: Pfdn6<tm1.1(KOMP)Vlcg>/Pfdn6<tm1.1(KOMP)Vlcg>
- Scn1a (sodium channel, voltage-gated, type I, alpha): Scn1a<em1Anord>/Scn1a<em1Anord> PMID:33910599
- G3bp1: G3bp1<tm1b(KOMP)Wtsi>/G3bp1<tm1b(KOMP)Wtsi>
- Macir: Macir<tm1.1(KOMP)Vlcg>/Macir<tm1.1(KOMP)Vlcg>
- Dnajc18 (DnaJ heat shock protein family (Hsp40) member C18): Dnajc18<tm1b(EUCOMM)Wtsi>/Dnajc18<tm1b(EUCOMM)Wtsi>
- Otud4: Otud4<tm1b(EUCOMM)Hmgu>/Otud4<tm1b(EUCOMM)Hmgu>
- Zfp260: Zfp260<tm1b(NCOM)Mfgc>/Zfp260<tm1b(NCOM)Mfgc>
- bh: bh/bh
- Fbp2: Fbp2<tm2b(EUCOMM)Hmgu>/Fbp2<tm2b(EUCOMM)Hmgu>
- Zfp385c: Zfp385c<em1(IMPC)J>/Zfp385c<em1(IMPC)J>
- Hmgxb3 (HMG box domain containing 3): Hmgxb3<tm1a(EUCOMM)Wtsi>/Hmgxb3<tm1a(EUCOMM)Wtsi>
- Dbx2: Dbx2<em1Ddu>/Dbx2<em1Ddu> PMID:33497014; Dbx2<em1Ddu>/Dbx2<+> PMID:33497014
- Crebbp: Crebbp<tm2Pkb>/Crebbp<+> PMID:16237459
- Tmub1: Tmub1<tm1(KOMP)Vlcg>/Tmub1<tm1(KOMP)Vlcg> PMID:31867855
- Dazap1: Dazap1<em1(IMPC)Ccpcz>/Dazap1<em1(IMPC)Ccpcz>
- Dhrs7b: Dhrs7b<em1(IMPC)Mbp>/Dhrs7b<em1(IMPC)Mbp>
- Maco1: Maco1<em1(IMPC)J>/Maco1<em1(IMPC)J>
- Itpr1: Itpr1<tm1.1(NCOM)Mfgc>/Itpr1<tm1.1(NCOM)Mfgc>
- Fam91a1: Fam91a1<em1(IMPC)Bay>/Fam91a1<em1(IMPC)Bay>
- Ntrk2: Ntrk2<tm1b(EUCOMM)Wtsi>/Ntrk2<tm1b(EUCOMM)Wtsi>
- Smdt1: Smdt1<em2Fink>/Smdt1<em2Fink> PMID:32017711
- Rusc2: Rusc2<em1(IMPC)J>/Rusc2<em1(IMPC)J>
- Atf6b: Atf6b<tm1.1(KOMP)Vlcg>/Atf6b<tm1.1(KOMP)Vlcg>
- Klhl29: Klhl29<tm1b(EUCOMM)Hmgu>/Klhl29<tm1b(EUCOMM)Hmgu>
- Med17: Med17<tm1b(EUCOMM)Hmgu>/Med17<tm1b(EUCOMM)Hmgu>
- Ptms: Ptms<tm1.1(KOMP)Wtsi>/Ptms<tm1.1(KOMP)Wtsi>
- Cdk2: Cdk2<tm1Kald>/Cdk2<tm1Kald> PMID:14561402
- Synb: Synb<tm1.2Ics>/Synb<tm1.2Ics> PMID:22032925
- Drgx (dorsal root ganglia homeobox): Drgx<em1(IMPC)Mbp>/Drgx<em1(IMPC)Mbp>
- Trim59: Trim59<tm1b(EUCOMM)Hmgu>/Trim59<tm1b(EUCOMM)Hmgu>
- Csf3r: Csf3r<tm1.1(KOMP)Vlcg>/Csf3r<tm1.1(KOMP)Vlcg>
- Fastkd2: Fastkd2<tm1b(EUCOMM)Wtsi>/Fastkd2<tm1b(EUCOMM)Wtsi>
- Por: Por<tm3Ding>/Por<tm3Ding> PMID:20375200
- Loricrin: Loricrin<tm1.1(KOMP)Vlcg>/Loricrin<tm1.1(KOMP)Vlcg>
- Map3k1: Map3k1<tm1a(KOMP)Wtsi>/Map3k1<tm1a(KOMP)Wtsi>
- Mrm2: Mrm2<em1(IMPC)Bay>/Mrm2<em1(IMPC)Bay>
- Fzd3: Fzd3<tm1b(EUCOMM)Hmgu>/Fzd3<tm1b(EUCOMM)Hmgu>
- Syne1: Syne1<em1(IMPC)Bay>/Syne1<em1(IMPC)Bay>
- Trp73 (transformation related protein 73): Trp73<em1(IMPC)H>/Trp73<em1(IMPC)H>
- Setbp1: Setbp1<tm1b(EUCOMM)Wtsi>/Setbp1<tm1b(EUCOMM)Wtsi>
- Srsf6: Srsf6<em1(IMPC)J>/Srsf6<em1(IMPC)J>
- Zc3h12a: Zc3h12a<tm1b(EUCOMM)Hmgu>/Zc3h12a<tm1b(EUCOMM)Hmgu>
- Oser1: Oser1<em1(IMPC)Bay>/Oser1<em1(IMPC)Bay>
- Ctnnbip1: Ctnnbip1<tm1b(EUCOMM)Wtsi>/Ctnnbip1<tm1b(EUCOMM)Wtsi>
- Bicc1: Bicc1<em1(IMPC)Mbp>/Bicc1<em1(IMPC)Mbp>
- Asxl2: Asxl2<tm1b(EUCOMM)Hmgu>/Asxl2<tm1b(EUCOMM)Hmgu>
- Gdnf: Gdnf<tm1Lmgd>/Gdnf<+> PMID:11774071
- Armc5: Armc5<tm1Stra>/Armc5<tm1Stra> PMID:28911199
- Mgrn1: Mgrn1<em1(IMPC)Tcp>/Mgrn1<em1(IMPC)Tcp>
- Sbk1: Sbk1<tm1b(EUCOMM)Wtsi>/Sbk1<tm1b(EUCOMM)Wtsi>
- Cbl: Cbl<tm1b(EUCOMM)Hmgu>/Cbl<tm1b(EUCOMM)Hmgu>
- Slx4: Slx4<tm1.2Jrou>/Slx4<tm1.2Jrou> PMID:24076219
- Iqcb1: Iqcb1<em1(IMPC)Bay>/Iqcb1<em1(IMPC)Bay>
- Sfmbt1: Sfmbt1<em1(IMPC)Bay>/Sfmbt1<em1(IMPC)Bay>
- Eea1: Eea1<tm1b(EUCOMM)Hmgu>/Eea1<tm1b(EUCOMM)Hmgu>
- Fto: Fto<tm1.2Rdc>/Fto<tm1.2Rdc> PMID:23300482
- Pt: Pt/Pt
- Mapk1: Mapk1<tm1Melo>/Mapk1<+> PMID:14502223
- Marcksl1: Marcksl1<tm1Stl>/Marcksl1<tm1Stl> PMID:8700893
- Gh: Gh<tm1.1(KOMP)Vlcg>/Gh<tm1.1(KOMP)Vlcg>
- Jakmip2: Jakmip2<em1(IMPC)J>/Jakmip2<em1(IMPC)J>
- Mthfd2: Mthfd2<tm1b(EUCOMM)Wtsi>/Mthfd2<tm1b(EUCOMM)Wtsi>
- Foxb1: Foxb1<tm1Pgr>/Foxb1<tm1Pgr> PMID:9409663
- Dynlrb2: Dynlrb2<tm1a(KOMP)Wtsi>/Dynlrb2<tm1a(KOMP)Wtsi>
- Apo: Apo/Apo<+>
- Aspa: Aspa<tm1Mata>/Aspa<tm1Mata> PMID:10894262
- P2ry13: P2ry13<tm1.1(KOMP)Vlcg>/P2ry13<tm1.1(KOMP)Vlcg>
- Vamp3: Vamp3<tm2b(EUCOMM)Wtsi>/Vamp3<tm2b(EUCOMM)Wtsi>
- Muc5ac: Muc5ac<tm2b(EUCOMM)Hmgu>/Muc5ac<tm2b(EUCOMM)Hmgu>
- Slc10a4 (solute carrier family 10 (sodium/bile acid cotransporter family), member 4): Slc10a4<tm1b(KOMP)Wtsi>/Slc10a4<tm1b(KOMP)Wtsi>

Identifier: MP:0011110
Synonyms: partial preweaning lethality
Parent terms: is a preweaning lethality
Child terms with annotated genes: prenatal lethality, incomplete penetrance (763); lethality during fetal growth through weaning, incomplete penetrance (1182)
